GO term: mitotic cytokinesis checkpoint signaling
Species: Candida albicans SC5314
Database: Gene Ontology annotations
Description: A signaling process that contributes to a mitotic cell cycle checkpoint that detects a defect in cytokinesis and prevents further rounds of nuclear division until cytokinesis is completed.
Identifier: GO:0044878
Synonyms: mitotic cytokinesis checkpoint; signal transduction involved in mitotic cytokinesis checkpoint; signaling pathway involved in mitotic cytokinesis checkpoint; signalling cascade involved in mitotic cytokinesis checkpoint
Parent terms: is a mitotic cell cycle checkpoint signaling; is a negative regulation of G2/M transition of mitotic cell cycle
Aspect: biological process
Evidence codes: IEA electronic annotation

Genes annotated directly (3):
- DBF2 (serine/threonine-protein kinase): acts upstream of or within, IEA
- BMH1 (14-3-3 family protein): acts upstream of or within, IEA
- CDC14 (phosphoprotein phosphatase): acts upstream of or within, IEA
